Organism: Mus musculus
Source: miEAA, miRTarBase mature

microRNAs (9):
mmu-miR-7b-5p, mmu-miR-323-5p, mmu-miR-3102-5p, mmu-miR-191-5p, mmu-miR-375-3p, mmu-miR-466q, mmu-miR-297a-5p, mmu-miR-181b-5p, mmu-miR-5106

microRNA set: Mxi1
